# platelet alpha granule membrane

Organism: Mus musculus
Source: Gene Ontology annotations
Aspect: cellular component
Evidence codes: IEA electronic annotation; ISO sequence orthology

The lipid bilayer surrounding the platelet alpha granule.

Genes annotated directly (3):
- Selp (selectin, platelet): located in, ISO; IEA
- Snca (synuclein, alpha): colocalizes with, ISO
- Sparc (secreted acidic cysteine rich glycoprotein): located in, IEA; ISO

Identifier: GO:0031092
Synonyms: platelet alpha-granule membrane
Parent terms: is a secretory granule membrane; part of platelet alpha granule
